# NF-kB activation through FADD/RIP-1 pathway mediated by caspase-8 and -10

Organism: Homo sapiens
Source: Harmonizome dataset Reactome Pathways
Set type: pathway
Association: protein-pathway associations from curated pathways
Measurement: association by literature curation

Genes (12):
- RIGI (RNA sensor RIG-I)
- MAVS (mitochondrial antiviral signaling protein)
- IFIH1 (interferon induced with helicase C domain 1)
- IKBKB (inhibitor of nuclear factor kappa B kinase subunit beta)
- CASP10 (caspase 10)
- CASP8 (caspase 8)
- IKBKG (inhibitor of nuclear factor kappa B kinase regulatory subunit gamma)
- RIPK1 (receptor interacting serine/threonine kinase 1)
- TRIM25 (tripartite motif containing 25)
- CHUK (component of inhibitor of nuclear factor kappa B kinase complex)
- FADD (Fas associated via death domain)
- RNF135 (ring finger protein 135)

Link: http://www.reactome.org/PathwayBrowser/#/R-HSA-933543
